Organism: Homo sapiens
Source: TFLink, small-scale evidence

Targets (1):
- MAOB (monoamine oxidase B): inferred by curator [TRRUST]; PMID 20980443, 29087512

Transcription factor: CDCA7L (cell division cycle associated 7 like)
